# protein serine/threonine kinase activator activity

Organism: Mus musculus
Source: Gene Ontology annotations
Aspect: molecular function
Evidence codes: IBA biological aspect of ancestor; IDA direct assay; IEA electronic annotation; IGI genetic interaction; IMP mutant phenotype; ISO sequence orthology; ISS sequence or structural similarity

Binds to and increases the activity of a protein serine/threonine kinase.

Genes annotated directly (18):
- Adipoq (adiponectin, C1Q and collagen domain containing): enables, IDA PMID:20667975
- Dab2ip (disabled 2 interacting protein): enables, ISS; IEA
- Ddx3x (DEAD box helicase 3, X-linked): enables, ISS; ISO
- Dazap2 (DAZ associated protein 2): enables, IDA (has input Map3k7) PMID:18762249
- Fam20a (FAM20A, golgi associated secretory pathway pseudokinase): enables, ISS; IBA; IEA; ISO
- Rad50 (RAD50 double strand break repair protein): enables, ISS; ISO
- Acsl1 (acyl-CoA synthetase long-chain family member 1): enables, IGI with Adipoq PMID:20667975; IMP PMID:20667975
- Lgals9 (lectin, galactose binding, soluble 9): enables, IDA (occurs in naive thymus-derived CD4-positive, alpha-beta T cell; has input Tgfbr1) PMID:25065622
- Igf2 (insulin-like growth factor 2): enables, IMP (part of insulin receptor signaling pathway) PMID:20032056; IBA
- Map3k13 (mitogen-activated protein kinase kinase kinase 13): enables, IMP (has input Map2k4; occurs in neuron; part of JNK cascade) PMID:27511108; IEA
- Ccdc88a (coiled coil domain containing 88A): enables, IDA PMID:15753085
- Stradb (STE20-related kinase adaptor beta): enables, IEA; IBA
- Etaa1 (Ewing tumor-associated antigen 1): enables, ISS; IBA; IEA; ISO
- Gcn1 (GCN1 activator of EIF2AK4): enables, IDA (has input Eif2ak4; part of GCN2-mediated signaling) PMID:24333428; IMP (has input Eif2ak4; part of GCN2-mediated signaling) PMID:32324833
- Map3k12 (mitogen-activated protein kinase kinase kinase 12): enables, IMP (has input Map2k4; occurs in neuron; part of JNK cascade) PMID:27511108; IEA
- Slc27a1 (solute carrier family 27 (fatty acid transporter), member 1): enables, IMP PMID:19560442; IGI with Adipoq PMID:20667975
- Cdk5r1 (cyclin dependent kinase 5, regulatory subunit 1): enables, ISS; ISO; IEA
- Tgfb1 (transforming growth factor, beta 1): enables, IDA (occurs in naive thymus-derived CD4-positive, alpha-beta T cell; has input Tgfbr1) PMID:25065622; ISO

Genes annotated directly: enables, IEA; IBA; ISO (8):
- Mtcp1 (mature T cell proliferation 1)
- Strada (STE20-related kinase adaptor alpha)
- Tcl1 (T cell lymphoma breakpoint 1)
- Tcl1b1 (T cell leukemia/lymphoma 1B, 1)
- Tcl1b2 (T cell leukemia/lymphoma 1B, 2)
- Tcl1b3 (T cell leukemia/lymphoma 1B, 3)
- Tcl1b4 (T cell leukemia/lymphoma 1B, 4)
- Tcl1b5 (T cell leukemia/lymphoma 1B, 5)

Genes annotated directly: enables, IEA; ISO (17):
Cnot12, Spry2, Abl1, Ccnd2, Calm3, Mapre3, Ccnd3, Ltf, Mob1a, Calm2, Map2k1, Iqgap1, Fermt2, Calm1, Sav1, Axin1, Mlst8

Genes annotated directly: enables, ISO (15):
Atg13, Bmp2, Bmp4, Bmp7, Gdf2, Igf1, Igtp, Irgm1, Irgm2, Map2k2, Mob1b, Mstn, P2rx7, Pim1, Taok1

Genes annotated directly: enables, IBA; IEA; ISO (6):
Cab39, Dele1, Parp16, Rheb, Rictor, Tpx2

Genes annotated directly: enables, IBA (6):
- Samd15 (sterile alpha motif domain containing 15)
- Cab39l (calcium binding protein 39-like)
- Parp6 (poly (ADP-ribose) polymerase family, member 6)
- Dbf4 (DBF4 zinc finger)
- Rhebl1 (Ras homolog enriched in brain like 1)
- Parp8 (poly (ADP-ribose) polymerase family, member 8)

Genes annotated directly: enables, ISS; IEA; ISO (6):
- Nbn (nibrin)
- Als2 (alsin Rho guanine nucleotide exchange factor)
- Topbp1 (topoisomerase (DNA) II binding protein 1)
- Cd40lg (CD40 ligand)
- Tab1 (TGF-beta activated kinase 1/MAP3K7 binding protein 1)
- Ccnd1 (cyclin D1)

Further genes annotated to more specific terms (11):
Ccnb1, Ccnk, Ccnt1, Ccnt2, Ccny, Ccnyl1, Cdk5r2, Cks1b, Cks2, Mnat1, Tex24

Identifier: GO:0043539
Synonyms: protein ser/thr kinase activator activity
Parent terms: is a protein kinase activator activity
Child terms with annotated genes: cyclin-dependent protein serine/threonine kinase activator activity (15)
